Gene set: J-shaped sella turcica
Species: Homo sapiens
Database: Enrichr library DisGeNET
Set type: genes associated with a disease
Resource: https://www.disgenet.org

Genes (9):
- PLOD3 (procollagen-lysine,2-oxoglutarate 5-dioxygenase 3)
- VPS33A (VPS33A core subunit of CORVET and HOPS complexes)
- TRIM37 (tripartite motif containing 37)
- GUSB (glucuronidase beta)
- ADAMTSL2 (ADAMTS like 2)
- GNPTAB (N-acetylglucosamine-1-phosphate transferase subunits alpha and beta)
- IDUA (alpha-L-iduronidase)
- RMRP (RNA component of mitochondrial RNA processing endoribonuclease)
- SLC17A5 (solute carrier family 17 member 5)
